MRPL4
Homo sapiens, Enrichr library huMAP

Set type: proteins that physically interact with the named protein or belong to its complex
Resource: http://proteincomplexes.org/

Genes (13):
- CINP (cyclin dependent kinase 2 interacting protein)
- MRPL19 (mitochondrial ribosomal protein L19)
- MRPL21 (mitochondrial ribosomal protein L21)
- MRPL28 (mitochondrial ribosomal protein L28)
- MRPL34 (mitochondrial ribosomal protein L34)
- MRPL38 (mitochondrial ribosomal protein L38)
- MRPL47 (mitochondrial ribosomal protein L47)
- MRPL48 (mitochondrial ribosomal protein L48)
- MRPL52 (mitochondrial ribosomal protein L52)
- MRPL53 (mitochondrial ribosomal protein L53)
- MRPL54 (mitochondrial ribosomal protein L54)
- MRPL58 (mitochondrial ribosomal protein L58)
- MTERF3 (mitochondrial transcription termination factor 3)
